Regulator: Ddb2 (damage specific DNA binding protein 2)
Species: Mus musculus
Database: RegNetwork

Targets (19):
- Cul4a (cullin 4A)
- Ddb1 (damage specific DNA binding protein 1)
- Mnat1 (menage a trois 1)
- Ercc5 (excision repair cross-complementing rodent repair deficiency, complementation group 5)
- Cdk7 (cyclin dependent kinase 7)
- Rad23b (RAD23 homolog B, nucleotide excision repair protein)
- Gtf2h4 (general transcription factor II H, polypeptide 4)
- Rpa1 (replication protein A1)
- Ccnh (cyclin H)
- Xpc (xeroderma pigmentosum, complementation group C)
- Mapk14 (mitogen-activated protein kinase 14)
- Gtf2h3 (general transcription factor IIH, polypeptide 3)
- Ercc3 (excision repair cross-complementing rodent repair deficiency, complementation group 3)
- Ercc2 (excision repair cross-complementing rodent repair deficiency, complementation group 2)
- Gfi1 (growth factor independent 1 transcription repressor)
- Sod2 (superoxide dismutase 2, mitochondrial)
- Rpa2 (replication protein A2)
- Trp53 (transformation related protein 53)
- Rpa3 (replication protein A3)
